Organism: Homo sapiens
Source: Harmonizome dataset GO Biological Process Annotations 2015
Set type: biological process

Genes (2):
- POU3F3 (POU class 3 homeobox 3)
- UMOD (uromodulin)

Set: metanephric thick ascending limb development
The process whose specific outcome is the progression of the metanephric thick ascending limb over time, from its formation to the mature structure. The metanephric thick ascending limb is the last part of the metanephric loop of Henle. Its thick, mitochondria-rich epithelium characterizes the outer medulla, and is responsible for very avid active salt transport. At the macula densa, the thick ascending limb connects to the distal convoluted tubule. (Gene Ontology, GO_0072233)
Link: http://amigo.geneontology.org/amigo/term/GO:0072233
